plus-end kinesin complex (GO:0005873)
Homo sapiens, miEAA, GO Annotations indirect mature

microRNAs (52):
hsa-miR-6834-5p, hsa-miR-4646-5p, hsa-miR-1914-3p, hsa-miR-192-5p, hsa-miR-181c-5p, hsa-miR-193b-3p, hsa-miR-218-5p, hsa-miR-423-5p, hsa-miR-6791-5p, hsa-miR-15b-5p, hsa-miR-3173-5p, hsa-miR-1226-5p, hsa-miR-8055, hsa-miR-4292, hsa-miR-1304-5p, hsa-miR-181b-5p, hsa-miR-195-5p, hsa-miR-181a-5p, hsa-miR-6734-5p, hsa-miR-4723-5p, hsa-miR-8059, hsa-miR-874-3p, hsa-miR-222-3p, hsa-miR-146b-3p, hsa-miR-5194,
hsa-miR-6870-5p, hsa-miR-10a-5p, hsa-miR-4468, hsa-miR-15a-5p, hsa-miR-6799-3p, hsa-miR-646, hsa-miR-8077, hsa-miR-6750-3p, hsa-miR-215-5p, hsa-miR-4471, hsa-miR-7111-5p, hsa-miR-181d-5p, hsa-miR-7976, hsa-miR-6738-5p, hsa-miR-1292-5p, hsa-miR-5698, hsa-miR-410-3p, hsa-miR-4294, hsa-miR-4716-3p, hsa-miR-204-3p, hsa-miR-4424, hsa-miR-16-5p, hsa-miR-3184-5p, hsa-miR-4682, hsa-miR-129-5p,
hsa-miR-324-5p, hsa-miR-6794-5p
